ethylene biosynthetic process
Dictyostelium discoideum, Gene Ontology annotations

The chemical reactions and pathways resulting in the formation of ethylene (C2-H4, ethene), a simple hydrocarbon gas that can function in plants as a growth regulator.

Identifier: GO:0009693
Synonyms: ethene biosynthesis; ethene biosynthesis from L-methionine; ethene biosynthetic process; ethene biosynthetic process from L-methionine; ethylene anabolism; ethylene biosynthesis
Parent terms: is a ethylene metabolic process; is a alkene biosynthetic process
Aspect: biological process
Evidence codes: IEA electronic annotation; IGI genetic interaction

Genes annotated directly (2):
- Ddaco (hypothetical protein): acts upstream of or within, IGI with UniProtKB:A6BM06 PMID:17499244 | involved in, IEA
- DDB_G0282467 (1-aminocyclopropane-1-carboxylate synthase): involved in, IEA
